Gene set: mir15a
Organism: Homo sapiens
Source: Harmonizome dataset GeneRIF Biological Term Annotations
Set type: biological term
Association: gene-biological term associations from literature-supported statements describing functions of genes
Measurement: association by literature curation
microRNA 15a. microRNAs (miRNAs) are short (20-24 nt) non-coding RNAs that are involved in post-transcriptional regulation of gene expression in multicellular organisms by affecting both the stability and translation of mRNAs. miRNAs are transcribed by RNA polymerase II as part of capped and polyadenylated primary transcripts (pri-miRNAs) that can be either protein-coding or non-coding. The primary transcript is cleaved by the Drosha ribonuclease III enzyme to produce an approximately 70-nt stem-loop precursor miRNA (pre-miRNA), which is further cleaved by the cytoplasmic Dicer ribonuclease to generate the mature miRNA and antisense miRNA star (miRNA*) products. The mature miRNA is incorporated into a RNA-induced silencing complex (RISC), which recognizes target mRNAs through imperfect base pairing with the miRNA and most commonly results in translational inhibition or destabilization of the target mRNA. The RefSeq represents the predicted microRNA stem-loop. [provided by RefSeq, Sep 2009] (NCBI Entrez Gene Database, 406948)

Genes (22):
- MIR29B1 (microRNA 29b-1)
- MIR29B2 (microRNA 29b-2)
- BMI1 (BMI1 proto-oncogene, polycomb ring finger)
- HMGA1 (high mobility group AT-hook 1)
- MIR26A1 (microRNA 26a-1)
- SLC6A4 (solute carrier family 6 member 4)
- CCNE1 (cyclin E1)
- CHUK (component of inhibitor of nuclear factor kappa B kinase complex)
- MIR17 (microRNA 17)
- MIR222 (microRNA 222)
- MYB (MYB proto-oncogene, transcription factor)
- HMGA2 (high mobility group AT-hook 2)
- MIR15A (microRNA 15a)
- DLEU1 (deleted in lymphocytic leukemia 1)
- CARM1 (coactivator associated arginine methyltransferase 1)
- MIR196A1 (microRNA 196a-1)
- GDE1 (glycerophosphodiester phosphodiesterase 1)
- MIR16-1 (microRNA 16-1)
- MIR181A1 (microRNA 181a-1)
- DLEU2 (deleted in lymphocytic leukemia 2)
- CCND1 (cyclin D1)
- MIRLET7A1 (microRNA let-7a-1)
